# spliceosomal snRNP complex

Organism: Sus scrofa
Source: Gene Ontology annotations
Aspect: cellular component
Evidence codes: IEA electronic annotation

A small ribonucleoprotein complex involved in formation of the spliceosome.

Genes annotated directly: part of, IEA (4):
- PRPF4 (pre-mRNA splicing tri-snRNP complex factor PRPF4)
- SNRPA (small nuclear ribonucleoprotein polypeptide A)
- SNRPB2 (small nuclear ribonucleoprotein polypeptide B2)
- SNRPD2 (small nuclear ribonucleoprotein D2 polypeptide)

Further genes annotated to more specific terms (74):
A0A286ZN63, A0A286ZN96, A0A287AJR4, A0A287AVU1, A0A287AZB7, A0A287B019, A0A287BAW7, A0A8W4F6S3, A0A8W4FMA1, AAR2, CD2BP2, CEP97, DDX23, EFTUD2, HTATSF1, LOC100620274, LOC100624586, LOC100738508, LSM2, LSM3, LSM4, LSM5, LSM7, LSM8, LUC7L,
LUC7L2, LUC7L3, PDCD7, PHF5A, PRPF18, PRPF3, PRPF31, PRPF39, PRPF40B, PRPF6, PRPF8, RBM42, RBMX2, RNPC3, SART1, SART3, SF3A1, SF3A2, SF3A3, SF3B1, SF3B2, SF3B3, SF3B4, SF3B5, SF3B6,
SNRNP27, SNRNP35, SNRNP40, SNRNP48, SNRNP70, SNRPA1, SNRPC, SNRPD1, SNRPD3, SNRPE, SNRPF, SNRPG, SNRPN, SNU13, Sus scrofa (pig) U1 spliceosomal RNA (multiple genes), Sus scrofa (pig) U2 spliceosomal RNA (multiple genes), Sus scrofa (pig) U4 spliceosomal RNA (ENSSSCG00000044578.1, ENSSSCG00030019557.1, ENSSSCG00045021534.1, ENSSSCG00055015279.1), TXNL4A, U2SURP, USP39, ZCRB1, ZMAT2, ZMAT5, ZRSR2

Identifier: GO:0097525
Parent terms: is a small nuclear ribonucleoprotein complex
Child terms with annotated genes: U5 snRNP (18); U1 snRNP (24); U2 snRNP (23); U4 snRNP (12); U6 snRNP (7); U4atac snRNP (1); U6atac snRNP (1); U11/U12 snRNP (17); U4/U6 snRNP (2); spliceosomal tri-snRNP complex (36)
